GO0048935 peripheral nervous system neuron development
Homo sapiens, miEAA, miRWalk GO mature

microRNAs (21):
hsa-let-7d-5p, hsa-miR-1-3p, hsa-miR-106a-5p, hsa-miR-10b-5p, hsa-miR-130a-3p, hsa-miR-130b-3p, hsa-miR-148b-3p, hsa-miR-16-5p, hsa-miR-17-5p, hsa-miR-200c-3p, hsa-miR-20a-5p, hsa-miR-26b-5p, hsa-miR-27a-3p, hsa-miR-301a-3p, hsa-miR-30b-5p, hsa-miR-335-5p, hsa-miR-339-5p, hsa-miR-423-5p, hsa-miR-532-5p, hsa-miR-9-5p, hsa-miR-93-5p
